Mbd3 (methyl-CpG binding domain protein 3)
Mus musculus, TransmiR v3, ChIP-seq

Level 1: binding at a predicted promoter (69):
mmu-let-7a-2, mmu-mir-100, mmu-mir-101c, mmu-mir-1191b, mmu-mir-12180, mmu-mir-12181, mmu-mir-12185, mmu-mir-12192, mmu-mir-12197, mmu-mir-12202, mmu-mir-125b-1, mmu-mir-126a, mmu-mir-135b, mmu-mir-138-2, mmu-mir-143, mmu-mir-145a, mmu-mir-17, mmu-mir-1893, mmu-mir-18a, mmu-mir-1933, mmu-mir-1945, mmu-mir-1946b, mmu-mir-1952, mmu-mir-1970c, mmu-mir-1983,
mmu-mir-19a, mmu-mir-19b-1, mmu-mir-204, mmu-mir-20a, mmu-mir-219a-1, mmu-mir-21a, mmu-mir-23a, mmu-mir-24-2, mmu-mir-27a, mmu-mir-3064, mmu-mir-3083, mmu-mir-3083b, mmu-mir-3086, mmu-mir-30c-1, mmu-mir-30e, mmu-mir-342, mmu-mir-466k, mmu-mir-497b, mmu-mir-5104b, mmu-mir-5620, mmu-mir-6236, mmu-mir-6239, mmu-mir-6347, mmu-mir-6369, mmu-mir-6546,
mmu-mir-688, mmu-mir-6896, mmu-mir-6926, mmu-mir-695, mmu-mir-701, mmu-mir-7012, mmu-mir-7023, mmu-mir-7055, mmu-mir-7085, mmu-mir-7088, mmu-mir-7225, mmu-mir-7240, mmu-mir-762, mmu-mir-7658, mmu-mir-7666, mmu-mir-7a-1, mmu-mir-8091, mmu-mir-92a-1, mmu-mir-9b-2

Level 2: binding at a promoter supported by high-throughput data (197):
mmu-mir-7118, mmu-mir-1291, mmu-mir-6973b, mmu-mir-1938, mmu-mir-6925, mmu-mir-6960, mmu-mir-8106, mmu-mir-29c, mmu-mir-103-2, mmu-mir-6541, mmu-mir-719, mmu-mir-1962, mmu-mir-6967-2, mmu-mir-3572, mmu-mir-6951, mmu-mir-6965, mmu-mir-8112, mmu-mir-7016, mmu-mir-7655, mmu-mir-7224, mmu-mir-6897, mmu-mir-6371, mmu-mir-704, mmu-mir-5709, mmu-mir-7021,
mmu-mir-6958, mmu-mir-3058, mmu-mir-3473d, mmu-mir-692-1, mmu-mir-5619, mmu-mir-301a, mmu-mir-697, mmu-mir-678, mmu-mir-1931, mmu-mir-3060, mmu-mir-6959, mmu-mir-7669, mmu-mir-1955, mmu-mir-148b, mmu-mir-491, mmu-mir-3106, mmu-mir-760, mmu-mir-7661, mmu-mir-151, mmu-mir-6968, mmu-mir-3101, mmu-mir-6387, mmu-mir-340, mmu-mir-598, mmu-let-7b,
mmu-mir-7022, mmu-mir-26a-2, mmu-mir-7069, mmu-mir-3062, mmu-mir-1958, mmu-mir-7668, mmu-mir-7082, mmu-mir-6975, mmu-mir-8118, mmu-mir-8114, mmu-mir-101b, mmu-mir-7231, mmu-mir-149, mmu-mir-7029, mmu-mir-3077, mmu-mir-22, mmu-mir-7236, mmu-mir-1947, mmu-mir-7077, mmu-mir-6999, mmu-mir-6979, mmu-mir-326, mmu-mir-546, mmu-mir-1843b, mmu-mir-7219,
mmu-mir-7238, mmu-mir-1894, mmu-mir-7009, mmu-mir-6984, mmu-mir-3076, mmu-mir-7078, mmu-mir-1306, mmu-let-7d, mmu-mir-5125, mmu-mir-7042, mmu-mir-3061, mmu-mir-7061, mmu-mir-1896, mmu-mir-3473e, mmu-mir-6938, mmu-mir-1960, mmu-mir-705, mmu-mir-6908, mmu-mir-5121, mmu-mir-3084-2, mmu-mir-8097, mmu-mir-1936, mmu-mir-7090, mmu-mir-7659, mmu-mir-7024,
mmu-mir-6964, mmu-mir-7243, mmu-mir-6997, mmu-let-7f-1, mmu-mir-30d, mmu-mir-3087, mmu-let-7c-2, mmu-mir-7034, mmu-mir-7073, mmu-mir-677, mmu-mir-676, mmu-mir-6935, mmu-mir-6538, mmu-mir-6954, mmu-mir-7578, mmu-mir-6910, mmu-mir-7026, mmu-mir-7665, mmu-mir-103-1, mmu-mir-6930, mmu-mir-879, mmu-mir-7652, mmu-mir-3618, mmu-mir-5618, mmu-mir-3535,
mmu-mir-6905, mmu-mir-6418, mmu-mir-6911, mmu-mir-140, mmu-mir-7651, mmu-mir-7079, mmu-mir-1843a, mmu-mir-6931, mmu-mir-219c, mmu-mir-3569, mmu-mir-7117, mmu-mir-6898, mmu-mir-6989, mmu-mir-186, mmu-mir-8108, mmu-mir-3112, mmu-mir-31, mmu-mir-1192, mmu-mir-6945, mmu-mir-6920, mmu-mir-1934, mmu-mir-5123, mmu-mir-721, mmu-mir-7060, mmu-mir-6407,
mmu-mir-5106, mmu-mir-29b-2, mmu-mir-5623, mmu-mir-5134, mmu-mir-5131, mmu-mir-7041, mmu-mir-7028, mmu-mir-6516, mmu-mir-147, mmu-mir-8094, mmu-mir-6403, mmu-mir-7036b, mmu-mir-6998, mmu-mir-7682, mmu-mir-7004, mmu-mir-8098, mmu-mir-1948, mmu-mir-6335, mmu-let-7a-1, mmu-mir-1967, mmu-mir-2139, mmu-mir-6942, mmu-mir-1943, mmu-mir-7663, mmu-mir-1892,
mmu-mir-6928, mmu-mir-6993, mmu-mir-6963, mmu-mir-5128, mmu-mir-7675, mmu-mir-6937, mmu-mir-1950, mmu-mir-709, mmu-mir-7075, mmu-mir-210, mmu-mir-3084-1, mmu-mir-7054, mmu-mir-6994, mmu-mir-744, mmu-mir-6900, mmu-mir-7677, mmu-mir-345, mmu-mir-6967-1, mmu-mir-6952, mmu-mir-1929, mmu-mir-1949, mmu-mir-7037
